Organism: Mus musculus
Source: Mouse Genome Informatics, Mammalian Phenotype annotations of single-gene genotypes

Genes whose perturbation gives this phenotype (1):
- Magee2 (MAGE family member E2): Magee2<em1(IMPC)Wtsi>/Y PMID:34464968

Phenotype: increased hippocampal fimbria size
greater size of the flattened band of efferent fibers arising from the subiculum and medial border of the hippocampus, which then thickens to form the fornix and fibers of the hippocampal commissure
Identifier: MP:0012465
Synonyms: enlarged hippocampal fimbria
Parent terms: is a abnormal hippocampal fimbria morphology
